# axonogenesis (GO:0007409)

Organism: Caenorhabditis elegans
Source: WormEnrichr library Coexpression Predicted GO Biological Process 2018
Set type: genes predicted for the term from their co-expression with genes already linked to it

Genes (200):
mel-11 smp-1 daf-8 daf-3 lad-2 unc-2 sup-12 lam-2 zoo-1 cnt-2 lgl-1 vab-1 col-99 ajm-1 src-1 egl-30 atg-2 slo-1 unc-34 ftt-2 snf-1 aex-3 gck-4 R09E10.5 ceh-6
unc-70 lin-59 tub-2 vab-10 C24A8.6 myrf-2 zag-1 unc-5 sad-1 set-26 fmi-1 sax-3 unc-40 ceh-20 jac-1 col-121 cdh-3 apa-2 aat-3 unc-33 sup-37 plx-2 rbc-1 F14B4.1 unc-53
ced-11 dpy-22 rho-1 cfi-1 syg-2 ttx-1 par-1 mig-15 sdc-3 sup-26 egl-19 hbl-1 hlb-1 atgp-1 chd-3 grdn-1 kpc-1 afd-1 frm-3 jmjd-3.1 exc-7 ten-1 gid-2 let-526 sea-2
egl-27 sma-1 kal-1 dys-1 unc-79 tol-1 sor-1 unc-6 hda-4 let-413 cgef-1 dlg-1 cls-3 ebax-1 madd-2 pros-1 gap-2 ldb-1 dpy-17 rpm-1 che-3 dyn-1 sam-10 elks-1 spc-1
cam-1 hmr-1 pat-3 cst-2 egl-46 daf-1 lin-10 col-76 cpna-5 unc-51 alg-1 tbc-11 dgn-1 nurf-1 mapk-15 epi-1 dgk-1 lin-17 syd-2 vab-3 unc-18 egl-2 ssl-1 unc-10 tln-1
pkn-1 unc-41 rhgf-2 pha-4 pac-1 crb-1 magi-1 dep-1 unc-44 daf-19 plx-1 jnk-1 syg-1 rrc-1 lam-1 coh-1 vav-1 F47G4.4 Y67D8C.9 sma-9 dpy-23 dpy-27 mig-10 nsy-1 cwn-1
hmp-1 che-2 cfz-2 snx-27 shn-1 clec-78 nab-1 gpb-1 klc-2 atf-2 zfp-1 syd-1 unc-73 egl-10 ddr-1 pop-1 cdh-4 unc-83 set-16 ptrn-1 cbp-1 ccep-290 vps-50 bug-1 sdn-1
frm-2 mab-20 pag-3 sec-16A.2 toca-1 gei-4 sax-7 hst-3.2 apl-1 B0198.3 zfh-2 efn-4 ptp-3 unc-16 mig-6 lin-14 mec-8 lrk-1 lrch-1 lrp-2 F10E7.9 sqt-3 unc-86 unc-84 ceh-44
